protein-DNA covalent cross-linking repair
Canis lupus familiaris, Gene Ontology annotations

The removal of covalent cross-link between DNA and a protein.

Identifier: GO:0106300
Synonyms: resolution of protein-DNA covalent cross-linking
Parent terms: is a DNA repair
Aspect: biological process
Evidence codes: IBA biological aspect of ancestor; IEA electronic annotation

Genes annotated directly (7):
- HMCES (5-hydroxymethylcytosine binding, ES cell specific): involved in, IEA; IBA
- SPRTN (SprT-like N-terminal domain): involved in, IBA; IEA
- FAM111B (FAM111 trypsin like peptidase B): involved in, IBA
- BRIP1 (BRCA1 interacting helicase 1): involved in, IEA
- VCP (valosin containing protein): involved in, IEA
- FAM111A (FAM111 trypsin like peptidase A): involved in, IBA; IEA
- TEX264 (testis expressed 264, ER-phagy receptor): involved in, IBA; IEA
